# chloride:bicarbonate antiporter activity

Organism: Rattus norvegicus
Source: Gene Ontology annotations
Aspect: molecular function
Evidence codes: IBA biological aspect of ancestor; IDA direct assay; IEA electronic annotation; ISO sequence orthology; ISS sequence or structural similarity

Enables the transfer of a solute or solutes from one side of a membrane to the other according to the reaction: chloride(in) + HCO3-(out) = chloride(out) + HCO3-(in).

Genes annotated directly (14):
- Slc26a9 (solute carrier family 26 member 9): enables, IBA; ISO
- Slc26a7 (solute carrier family 26 member 7): enables, IBA; IEA; ISO
- Slc26a4 (solute carrier family 26 member 4): enables, IDA PMID:11208611; IBA; IEA; ISO
- Slc4a9 (solute carrier family 4 member 9): enables, IDA PMID:12225984; IEA; ISO
- Slc26a3 (solute carrier family 26 member 3): enables, ISS; IBA; IEA; ISO
- Slc26a5 (solute carrier family 26 member 5): enables, IDA PMID:22890707; IBA
- Slc26a11 (solute carrier family 26 member 11): enables, IEA; ISO
- Slc4a3 (solute carrier family 4 member 3): enables, IDA PMID:10548554; IBA; IEA; ISO
- Slc26a2 (solute carrier family 26 member 2): enables, IBA
- Slc4a1 (solute carrier family 4 member 1 (Diego blood group)): enables, ISS; IBA; ISO
- Slc26a6 (solute carrier family 26 member 6): enables, IBA; IEA; ISO
- Slc26a1 (solute carrier family 26 member 1): enables, IBA
- Slc4a2 (solute carrier family 4 member 2): enables, IDA PMID:2371270; IBA; IEA; ISO
- Slc26a8 (solute carrier family 26 member 8): enables, IBA

Further genes annotated to more specific terms (2):
Slc4a10, Slc4a8

Identifier: GO:0140900
Synonyms: bicarbonate:chloride antiporter activity; chloride:hydrogencarbonate antiporter activity
Parent terms: is a solute:inorganic anion antiporter activity; is a chloride transmembrane transporter activity; is a bicarbonate:monoatomic anion antiporter activity
Child terms with annotated genes: sodium,bicarbonate:chloride antiporter activity (3)
